# FOXD4L5 (forkhead box D4 like 5)

Organism: Homo sapiens
Source: ChEA3 tissue library, hematopoietic
Content: genes co-expressed with the factor in samples of this tissue

Co-expressed genes (300):
RP11-574M7.1, OR5AK3P, RP4-775D17.1, RP11-78E6.1, RP11-432L12.1, RP11-93B21.1, OR8L1P, CNTN6, FAM231C, SALL4P5, RFPL4AP7, RBMY2YP, RP11-536P16.3, RP11-454P7.1, PSMA3P1, RP11-289E15.1, PTPRQ, RP11-35D5.4, IZUMO3, RP11-336F14.1, EPHA6, CDY15P, RP11-715F10.6, RP11-769N22.2, AC010141.8,
VN2R1P, RP3-364H10.1, OR56A1, LDHBP3, CTD-2269E23.3, OTOP2, RP11-766F14.2, RBMY1B, SEC63P2, MYLK3, CTB-95D12.1, ZNF299P, OR5H6, NLGN1, ZNF72BP, OR10K1, MTND2P31, KRTAP8-1, SERPINB13, C3orf85, TPRXL, TRAPPC3L, RP11-1E11.2, SLC25A3P1, ADAM32,
RP4-668E10.3, PLSCR5, SRD5A1, FCRL5, RP11-468N14.1, RPS4XP5, FBXO15, KCTD16, EFHC1, SPTLC3, RBMY2UP, AC019178.3, CALCR, RP11-749H20.3, SZT2, SPATA6L, LHX9, RBMY2GP, ST6GALNAC3, MTRFR, OR2AS2P, NHLH2, LTV1P1, CXXC4, PGBD2,
OR4K2, CCDC169, RP1-73A14.2, OR7E18P, NXNL2, CNTNAP2, OR2U1P, RPS17P11, PCDHA4, AP000350.7, TEX35, ASTN2, FRG2JP, SHISA9, OR51A3P, GRID2, RP11-368M16.7, ZNF885P, KRT222, KCNV1, OR5T3, ZC3H11D, MGAT4C, OR9R1P, DELEC1,
SPINK5, COL21A1, CFAP69, CADM2, LRTM3, RP11-20E23.1, PRY2, RP1-90J4.3, E2F6P2, RP11-745K9.2, DEFB103B, FGF13, OR10T1P, CLN5, VENTXP2, RPS29P25, RP11-344L13.1, HTN1, ODF4, BTBD1, CCDC144A, SULT1B1, UBDP1, INTU, RP11-548K12.13,
CSTPP1, NTRK3, ASXL3, CTD-2057J6.1, WDPCP, PHACTR3, RP11-252O18.2, RP11-87N24.1, EYA1, CCDC144BP, SLC4A1AP, AL354822.1, ZNF37BP, TMC2, RP11-404G16.2, TDRD15, POLR1G, ZNF705D, NEDD4, ANO5, C3P1, PKHD1, XXBAC-BPG118E17.10, NUDT9, FGF12,
ABCC9, OR5AL2P, MTND5P7, RP11-43A1.1, ATP5F1AP10, REXO1L1P, ANKRD20A5P, OR5BL1P, MAB21L3, RBMY1D, ADAMTS20, TRIM49C, KRT18P66, CNTN3, OPHN1, IQUB, XKRYP6, TMEM182, HTRA4, PRSS46P, GADL1, L2HGDH, PRDX3P3, CYP46A1, DUXAP9,
FSIP2, FTLP4, KPNA5, CCDC122, GRM5, RBMY2TP, HTR4, TMPRSS11F, AC068279.3, LSAMP, TECRL, ZNHIT3, SPHKAP, MTND5P30, XRCC2, TPTEP1, KCNE4, TPH2, RP11-813N20.2, FAM197Y6, MORC4, SCD5, KLRD1, ATP10B, OR4D11,
TRIM49D1, PDE4DIP, CCDC34P1, LINC02898, OR4N2, MIPOL1, AC018717.2, LRP1B, RPS3AP24, OR8K2P, OR4F17, XAF1, USP9YP16, NAV3, POTEC, PUS7L, CTC-436K13.4, SLFN12L, AC006153.3, VNN3P, ADAMTSL3, TMEM45A, COX6CP8, ODF2L, ZSCAN30,
CLXN, RP11-312A15.1, POF1B, CNTNAP4, RBMY2JP, USP9YP1, PKD1L1, AP002962.1, KRT8P18, FAM241A, OR5M4P, KB-288A10.17, NLRP13, TSPY11P, ZNF37A, SGO1P1, SI, GPR137C, TPD52L1, KIAA1328, IQCF3, AC005794.1, RP11-252C24.2, TIGD1, AC092013.1,
GRIN2A, ADAMTS16, ASB4, RP11-163O19.10, SCEL, KCNJ6, KRT8P43, EPB41L4A, CAPS2, NPM1P28, CNTNAP3B, TMEM95, CTB-161J7.2, EFCAB8, NXPE1, KRTAP13-6P, MROH9, EYS, WTIP, TEX9, TRIM53BP, RNASEL, RP11-312B18.1, TMEM212, RP11-14N4.1,
EFCAB12, TTC7B, DDHD1, PLEKHA5, KYNU, EIF3KP3, CSN2, MYORG, RP11-589F4.2, DSG4, AC007279.2, ERVW-1, TBC1D8B, RP11-400G3.3, RPAP2, FAM111B, RP11-158C21.2, OR5B10P, OR4A16, RP1-91N13.1, NMUR2, CFAP54, PLCZ1, B3GAT1, OR8K1
